Gene set: layer 3 of LPrP cortex
Species: Mus musculus (genes given as human orthologs)
Database: Harmonizome dataset Allen Brain Atlas Adult Mouse Brain Tissue Gene Expression Profiles
Set type: tissue
Association: gene-tissue associations by differential expression of gene across tissues
Measurement: gene expression by in situ hybridization

High expression (462):
PHYHIPL, TAS2R42, ZNF777, HIPK4, SHANK2, CEP95, LRRIQ1, IRF2BP1, SLC35A4, SNCB, RTN1, ANKEF1, TAFA2, ELP6, UGT2B10, PKN1, POLD4, MBLAC2, MED10, MUC20, DNAJC10, NEGR1, PLXND1, VIPAS39, CAVIN3,
ZNF469, KLHL41, SLC17A4, LYPLA2, PRSS22, TSPAN13, ACER1, MYH3, ADD1, POLH, TMEM247, OCRL, ZNF697, AP3S1, PSMB5, UBE2Q1, CASP3, TRIM60, MTA1, GALNT2, PADI3, TCTN2, TCERG1, ERP27, CCDC54,
PCIF1, PRPF39, RAB23, PIBF1, MMADHC, ARHGEF28, PHF21B, NVL, MSRB1, EFL1, CRACR2A, CCDC39, VGF, FAT1, PIK3AP1, SLC9A4, CCNE1, GGA1, ERC2, CPPED1, NMT2, MSTN, ROM1, MXD4, PDZD11,
PRKCQ, KRT34, CD40, CD19, LIPG, NPM2, SLC30A3, ACP3, TMUB2, ATOH8, SELENOW, GPATCH1, APOB, NWD2, LRRN4CL, OTC, INSIG2, SAMD4B, TSC22D2, ECD, ZNF366, ACTG1, FUT1, LYPD8, CTBS,
IFT56, C12orf71, PAX4, DKK2, BRPF3, PODNL1, TFDP1, ZNF446, A1CF, BBIP1, CCKBR, LANCL2, PPP2CA, ASGR1, ST14, ENDOU, WSB2, CDK7, XKR7, STOM, TARM1, FAM241B, CDIPT, BCL7C, MCM2,
TSPEAR, DDX10, RNF130, COL20A1, LACTB, EPHA5, MIS12, GIPC1, STRA8, FBXO45, PPP1R18, CS, FSTL3, MALSU1, ZAR1, LYSMD4, SORBS2, PDGFA, LARS2, HSPA1L, GATB, TFEC, TXNDC15, ARHGEF18, IL13,
ADAMTS8, AKIRIN1, LRRC66, CAMK1, MRPL44, TPPP2, KCTD14, NTRK3, DDX54, UBL4A, IDH3A, NLRP4, PSRC1, FILIP1, C5orf52, AK9, TSSK2, PSMC3, LUZP2, RARS2, TYROBP, ACKR1, KRT15, ANTXR2, SLC39A11,
IL27, NANOS2, CCDC148, EBNA1BP2, CCN3, TOGARAM2, BMP4, CHRND, FHL2, MAPK7, C10orf62, CDPF1, UIMC1, CDK5RAP3, GNB4, TYW2, CABLES1, RADX, CFAP53, HORMAD2, ZC3H18, DMAC1, RAB43, PRKCI, GATA6,
JDP2, TMEM231, FSD2, SMPD4, HRAS, FFAR2, LRRC57, LY96, CAV2, HACE1, ABHD16A, C1QTNF4, ZBTB10, OTUD7B, ITGA2B, SERTAD2, VAX2, CNPY3, FAM76A, SLC25A14, MORC2, RRAD, PPP1CA, FUT2, RFX3,
CSNK2A1, DLGAP3, ZBTB35, JMJD4, STX1A, PPFIBP1, BLZF1, NPBWR1, MYOG, ARFRP1, PPP4R2, MATN3, ABCC1, FBXO6, RNF167, G6PC2, CLK2, SLITRK5, SIGLEC10, WDR45B, AOC3, ABCG8, PRR15L, EFNA1, RNF138,
SEC23IP, TAF11, RTN4, GNAT3, TPX2, PDZRN3, KICS2, ARHGDIA, ZNF148, KCNJ4, MAK16, C11orf97, NUDT14, INHA, LOC101928220, MICAL1, RPE, NKAP, SYP, CACTIN, MTARC2, RNASE6, L3MBTL3, RFX2, STXBP5,
COX17, CREB3L4, PIGO, TPM3, NSUN5, DCAF5, SUGCT, EIPR1, EVC2, HOXD4, SIRPA, LSM14B, MAP9, MAP4K1, GALK2, EQTN, BKGD, ISLR2, DHDH, EPHA3, PPP1R15B, COX6B2, HOXB1, CCDC81, PAWR,
TECPR2, BIRC7, TOMM6, RGS14, CPXCR1, JAG1, POMK, PCK2, PARP3, ANKRD13C, ARV1, GAPDHS, ABR, E2F3, IFRD1, SLC30A1, PRKCE, DISC1, DNAAF6, C3orf18, MSC, NPPC, NELL2, CNOT3, ZBTB17,
SLC35D2, TLL2, PID1, TMEM121B, FBF1, PLPBP, ACVR2A, ARHGEF5, CENPT, SLC68A1, HEY1, CARM1, PTPN6, PCDHB14, POU5F2, PDE4B, TNFAIP3, COMMD10, FOXN4, UBIAD1, DCBLD2, SNX18, MRPS33, ARFGAP3, TRIM44,
ANKRD26, USP46, EPB42, PCLAF, OGA, ARPP21, LRRIQ3, ZC3H12A, ELK1, MAST3, BTAF1, MINDY2, SLC22A24, RETREG2, HOXD13, CELF5, ATP5F1D, NDC80, COPS8, SLC27A5, LRP12, CDC34, SLC39A10, PACSIN1, BMP3,
DUS4L, MPP2, MAN1A2, ATAD2B, RSPO4, PRX, BRD7, FEM1A, GPR160, CRTAM, AP4E1, PGAP3, AGXT, CMPK1, FLNC, PRSS38, APH1A, TTPA, POC1A, CABP5, GCK, SPTY2D1, NFATC4, PPP1R1B, DUSP3,
CPD, RTL1, HMGCR, JAZF1, PCSK9, RUNX3, PKHD1, WRAP53, PARD3B, ERLEC1, HOXC11, MYO9B, TCTN3, TUSC1, RTP4, NOL11, ANKS4B, PRKCZ, CSRNP2, DERL1, ACTN1, AMZ1, SREBF2, EIF4EBP2, HSBP1,
DRP2, FNDC10, SMIM24, C1orf174, ESPNL, CCNY, OAZ3, EME1, CCDC174, VSTM2B, POLR2E, TCOF1, SPRTN, EIF3G, PTPRG, FBXL16, ZBTB44, SH3RF2, RMND5B, UBE2R2, HSD17B14, LOC100130301, RPS6KB1, FAM124A, C11orf91,
MYRIP, CCDC175, ODAPH, ADORA2B, SNX12, PIWIL1, MAMSTR, PGBD5, NEIL3, KLC3, HMX2, IQGAP3

Low expression (647):
TMBIM4, ZNF559-ZNF177, ARHGAP12, OR51E1, RP1, AXDND1, ANXA1, SLC39A13, LGALS3BP, PIK3CA, PREX2, SREBF1, CCL25, ITGA8, TAS2R13, ACADL, LSM6, KCTD8, C1orf50, CTIF, KCNJ8, PHLDB2, ZCRB1, GJB6, CRPPA,
DCST1, GALM, SYT8, OR51S1, HEMK1, CAPN2, IFT70B, TSPAN8, TEAD1, PGM3, HCN4, ITGA3, NUBPL, HTR2B, CLDND2, SERPINF1, UCK1, PARD6G, RTTN, CLDN4, CLIC3, NUPR2, CLDN7, SLC35F4, AVP,
PMP22, AHNAK, MXRA8, RAB20, ATP7B, PCOLCE, GALE, MTM1, TUBB1, CDH5, CARNS1, PCDHB2, HCCS, AIF1, HYAL4, CYSRT1, SLC11A2, MAD2L1, ADGB, CFH, GLP1R, P2RX6, TSPAN12, AGBL1, ANKRD55,
SHD, OSBPL9, SLC25A10, SORBS3, DDX47, MAVS, PYROXD2, AP5B1, NLRP12, NDUFA3, NTN4, IZUMO3, SPO11, RACK1, ETNPPL, GPAT2, MRO, ODF4, DLEC1, SELENOP, ESYT1, HDHD2, DDX17, OR4C3, MRPL1,
ERMARD, MRPS11, CFAP300, SAMD3, PRKRA, SLC16A3, OSBPL7, NKAIN3, RGS13, SMARCD2, IL27RA, AIG1, NRBP1, PHF2, DENND4B, ZNF658, EDIL3, KCNG2, DSG3, MC3R, DOCK7, TXNRD1, NKAIN4, TPCN2, USP40,
ZBTB49, GBE1, SLC22A4, PLD5, CD207, SMC6, SYCP3, KAT5, HVCN1, LYZ, ATG2B, ZNF627, ZPBP, GPAT4, CCDC61, GNPDA2, ALDH5A1, PODXL2, CRBN, MRPS15, SCGN, ACBD3, TMEM145, IQSEC1, CD151,
MET, P2RX5, DNM2, PAPPA2, AGTRAP, VIM, C8orf58, SNX32, CRYGD, NMRAL1, SCAF11, TSC22D3, SLC38A2, ANKRD34B, SNTB1, COASY, CREBL2, MIER3, AICDA, OR1J1, VWCE, OR2B11, EN2, CFL2, KRT81,
TMEM41A, ZCCHC24, STARD9, DIAPH3, MAP4K4, MAP2K7, DNMT3B, LMTK1, SLC4A9, RARRES2, CYP27A1, CETN1, TRMU, CDHR4, PI4K2B, CSRP2, DDIAS, KIAA1328, CCDC82, SGO2, LY86, SLC1A7, IGSF5, COL13A1, SCN7A,
ZSCAN10, ZNF726, CSF1, SOD3, USP54, OR2AG1, PRKAA1, STK33, ITIH3, TAF9B, HYKK, MICALL2, CCDC146, SKIDA1, CP, SLC22A8, ZAN, TOM1L1, RAB21, PRDX1, WNT2B, DBP, SLC9A8, B3GALT5, CWF19L2,
RIT2, KRTDAP, BCAM, ABHD10, SLC13A3, RNF13, MRPS9, SNX22, PALLD, DENND2B, CABYR, NDE1, MROH7, SEC31B, VSIG10, GGACT, PPA1, NBEAL2, RASSF8, LCA5L, FLT1, TTC4, PTGDS, BCAN, ARHGEF40,
FNBP1, FCHSD1, NDUFAB1, MTHFS, SGCG, STK36, SORD, RNF212, USP43, MRPL13, PGF, PARVA, KLF2, PDGFRB, OR1M1, IVD, ADAM29, CFD, CCDC92, MSL1, NENF, OXA1L, PBX1, RGS5, EMB,
MZT1, CEP162, KNDC1, LRRD1, TAOK2, GLUL, ICMT, SPAST, SACK1D, FANCC, FOXD4, ONECUT1, PRSS36, LRRC3C, CMTM8, SPINT4, ELOVL5, OR51A7, CFAP100, HIGD1A, CYP2J2, DNM3, SPARC, ANXA5, RTL8C,
LPXN, HAL, HUS1, ALDH1L1, SLC24A4, LAPTM4A, TPRA1, SPR, CSHL1, SERPIND1, CD63, OR3A3, CDNF, CTDSP1, HORMAD1, ABCB7, SYT15, PRPSAP2, MIER1, ZKSCAN5, OR2C1, CAMP, RERE, PIP4P2, PALS2,
LZTFL1, VWF, LPAR1, CCR4, SCRN2, TOMM40L, ATP13A5, ILDR1, HADHB, USHBP1, SFXN5, IGF2, RBL2, MUM1, MSTO1, C14orf93, PBXIP1, KHDRBS2, ANKDD1B, KCNJ10, TPRKB, METTL26, EPAS1, TCIRG1, USP25,
TPD52L2, ITGB5, KLK6, CXXC4, CCR1, PSENEN, CPXM1, HJURP, ATP7A, MPZL3, KCNG4, OR9A2, PIGG, HOXA5, CD55, ITM2A, KCNQ1, PANX2, MTHFD1, C11orf65, RAB9B, SYCE2, TMEM61, KIF13A, ATP11A,
CPEB2, CACNA2D4, ESAM, PPARD, ATP5MC1, KCNH8, CD82, PLOD1, SLC25A13, LRPPRC, ISL1, SEMA4G, PSAT1, MLF1, SYCP1, DGCR2, DDR1, CCDC34, ALG1, PCM1, HACD4, EFEMP2, IL22RA1, SCNM1, NXPE2,
TTYH2, RSBN1L, MYL9, TSACC, CBLN4, ATP1A2, RING1, LRP2, MCOLN1, KAT2B, CXCL6, SPARCL1, GBX2, LAMP1, EPCIP, KCNN3, LDAH, EMC8, PHACTR4, SLC20A2, CAPRIN2, SLC23A3, TRPM6, H4C16, MARCHF3,
LTBP3, LMF1, DMP1, UBXN1, PTGER3, EOGT, LCAT, ITGB1, GLUD1, PLG, TNS2, STIP1, FCGRT, SLC39A12, PPP1R3A, PLEKHA8, NOVA1, UBXN7, UBXN10, SETBP1, CERS2, MEX3C, MAOA, CCDC121, WBP1,
MUC6, AVIL, GSN, INKA1, PLCB2, IRAG1, MARCHF8, VAMP1, EEF2, ARFGEF3, SLC38A1, DCN, APPL2, ZMAT4, GLDN, RPL26, CRYAB, ARMCX6, CD164, ABCD3, PYGB, GFRAL, SLC25A17, NFYC, CLUH,
KBTBD3, DDX31, SPSB2, TM9SF4, PACS2, DVL3, GRAP, GAB1, MORN2, DENND6A, CD93, CCND3, ZFP41, PHF5A, NEDD9, ABCA13, ANKRD22, OR52H1, KCNJ16, DOCK11, SNAPIN, ADGRV1, ZMYM4, PRR5L, AGO3,
GJD4, NT5C3A, ATPAF2, CCSER1, FGFRL1, GPC4, SF3B4, EMP1, ACSF3, FADS6, KCTD5, HAPLN2, TRIM47, SAT1, AKNA, IL6ST, OR6F1, C1QL2, ACSS2, EVI2A, KCNA10, KCTD19, NEURL2, VGLL1, TAS2R60,
ADGRE5, VTN, PKN3, ZFPM2, SGMS1, SCAMP1, CYSLTR1, HDAC8, CLK1, WNK1, CLASP2, RNF152, HP, NECAP1, FHIP2A, PAPSS1, COTL1, PNKD, PLEKHH1, DENND1B, SUCLG1, GJC3, CFAP107, SMPDL3A, MKI67,
CRYGN, TLR7, FBXO33, NDUFS8, SERPINB7, SP1, HSD11B1, A2M, ATP13A2, SEC11C, GPR65, COL18A1, LYPLA1, DESI1, MAP4K2, IPO8, PAPLN, XPO6, ABAT, NBAS, UQCR10, C6orf136, TYMP, FAM184A, ZFHX3,
PCYT2, ARHGEF10, CD46, SYTL3, LRCOL1, OSGEPL1, RIC3, NCR1, BAZ2B, IL7, NDRG1, DDX55, AKAP12, HSPA9, HDLBP, CYP3A7, PCBD1, SMC1A, CCDC38, COPS5, DPT, WNT6, ATP11C, PCOLCE2, ELOVL6,
ACAD9, PIK3IP1, TMEM39A, ZDHHC19, RGR, SDR39U1, STK11, VRK2, IGFBP7, OR52B4, BIVM, NSMAF, SESTD1, PLD1, LCN9, TSPO, DPY19L4, ABCC4, GRM6, NDRG2, PARP12, CHAT, LRRC10, COL4A5, NTAQ1,
MCCC1, EBF3, TNFSF13B, FERMT3, LPAR5, S100A1, CAVIN1, TIE1, PSMB11, PACSIN2, FCHSD2, TULP3, PIM3, PLIN4, ZNF276, DOCK10, IDH2, GET1, PAQR7, PAQR5, DHX9, LSAMP
